NCI-H1770
Homo sapiens, Harmonizome dataset Klijn et al., Nat. Biotechnol., 2015 Cell Line Gene CNV Profiles

disease: neuroendocrine carc- cinoma; non-small cell lung cancer (lung primary) (Cell Line Ontology, CLO_0008017)

Set type: cell line
Association: gene-cell line associations by copy number variation of gene across cell lines
Measurement: copy number variation by microarray

High copy number (1640):
PHGR1, DISP2, CCDC9B, INAFM2, MAP1A, PPIP5K1, ANKRD63, PLCB2, BMF, CKMT1B, PAK6, PAK6-AS1, BUB1B, TP53BP1, ZSCAN29, TUBGCP4, SRP14-DT, ENTREP2, RHOV, SPINT1, TEKT2, ADPRS, COL8A2, MAP7D1, TRAPPC3,
THRAP3, EVA1B, MNMIP1, PHC2, MIR3605, MAPDA, UBE3A, ARHGAP11B, GOLGA8T, GOLGA8H, GOLGA8J, ULK4P2, ULK4P3, LOC100652840, LINC02249, CHRFAM7A, LOC100288637, OTUD7A, FAN1, MTMR10, HERC2P10, KLF13, LOC283710, MIR211, TRPM1,
CHEK2P2, IGHV1OR15-9, ZSCAN20, THBS1, ELL3, PDIA3, CATSPER2P1, SERF2, MIR1282, SERINC4, SERF2-C15ORF63, SPATA6, HYPK, FSIP1, PIN4P1, WDR76, MFAP1, LOC100507468, FRMD5, NSMCE3, AUTS2, RCC1L, PMS2P5, STAG3L2, GTF2IRD2,
LOC100130111, TJP1, CASTOR2, GTF2IP1, NCF1C, GTF2IRD2B, LINC02694, PMS2P2, STAG3L1, GTF2I, NCF1, CSNK1A1P1, MYCN, MYCNOS, MEIS2, RYR3, LINC02915, CDIN1, BEND5, SNORD115-5, SNORD109B, SNORD115-45, SNORD115-47, SNORD115-48, SNORD115-6,
SNORD115-7, SNORD115-8, SNORD115-9, SNORD115-12, SNORD115-1, SNORD115-2, SNORD115-10, SNORD115-11, SNORD115-13, SNORD115-14, SNORD115-16, SNORD115-17, SNORD115-4, SNORD115-43, SNORD115-41, SNORD115-21, SNORD115-20, SNORD115-23, SNORD115-22, SNORD115-25, SNORD115-24, SNORD115-27, SNORD115-26, SNORD115-29, SNORD115-28,
SNORD115-40, SNORD115-36, SNORD115-37, SNORD115-33, SNORD115-30, SNORD115-31, SNORD115-18, SNORD115-19, SNORD115-15, PWAR4, SNORD115-34, SNORD115-35, SNORD115-32, SNORD115-38, SNORD115-39, SNORD115-42, SNORD115-3, SNORD115-44, UBE2CP4, NBEAP1, LINC01193, GOLGA6L6, MIR3118-4, HERC2P3, MIR5701-2,
MIR5701-1, GOLGA8CP, POTEB2, NBAS, CYRIA, LOC646214, CXADRP2, NF1P2, FMN1, DPH6, FZD9, GREM1, STAG3L3, LOC100093631, TRIM74, NCF1B, NSUN5P2, GTF2IRD2P1, POM121, GALNT17, DNAJC27-AS1, DNAJC27, MIR3942, SCG5, SRP14,
EIF2AK4, DPH6-DT, ARHGAP11A, GPR176, LOC100505534, GTF2IRD1, MIR3914-1, MIR3914-2, PLXNA2, NSUN5, CALN1, SPDYE7P, TRIM73, LOC541473, NSUN5P1, TRIM50, FKBP6, POM121C, NUP93, CPNE2, C1orf216, NLRC5, CLSPN, SNORD116-24, SNORD116-23,
SNORD116-6, SNORD116-21, SNORD116-10, SNORD116-12, SNORD116-5, SNORD116-7, SNORD116-22, SNORD116-9, SNORD116-8, SNORD116-4, SNORD116-1, SNORD116-3, SNORD116-2, SNORD116-20, SNORD116-19, SNORD116-18, SNORD116-11, SNORD116-13, SNORD116-15, SNORD116-14, SNORD116-17, SNORD116-16, SNORD64, SNORD107, SNORD108,
PWARSN, PWAR5, SNORD109A, PWAR6, SNORD116-25, SNORD116-27, SNORD116-26, SNORD116-28, SNORD116-29, SNHG14, PWAR1, LOC145845, ZNF770, RFC2, LAT2, MIR590, TMCO5B, BAZ1B, CLIP2, SNRPN, DDX1, LOC727924, CHRNA7, SNURF, MT1M,
MT1E, SPDYE5, MT1X, MT1L, MT1H, MT1F, MT1G, MT1A, MT1B, MT1IP, MT1DP, MT1JP, REREP3, EIF4H, DNAJC30, BUD23, STX1A, MIR4510, AVEN, MIR4284, ANP32AP1, KATNBL1, GOLGA8O, GOLGA8N, GOLGA8K,
LOC100653133, ULK4P1, WHAMMP1, SERTAD4-AS1, MIR138-2, SERTAD4, MIR1233-1, PMS2P3, GOLGA8A, SMYD3, GOLGA8DP, MIR4509-1, GOLGA6L1, NUTM1, LPCAT4, SLC12A6, NOP10, AQR, GJD2, MIR5707, TSHB, TSPAN2, UTP25, EFR3B, MIR595,
TBL2, BCL7B, TMEM270, CLDN4, METTL27, CLDN3, ABHD11, BICDL3P, LOC100507480, MIR1268A, CHRM5, PGBD4, AGO1, AGO4, EMC7, OR4N3P, OR4M2, OR4N4, AMFR, BBS2, SPRED1, ACTC1, EMC4, SBDSP1, STRC,
MT3, MT2A, MT4, PSME3IP1, NUDT21, OGFOD1, TYW1B, GREM2, MLXIPL, GOLGA8B, MIR1233-2, MIR4650-2, RGS8, NIPA2, LRRIQ3, FPGT, HIP1, BTG2-DT, MIR1231, BTG2, SYCP1, LINC01353, LMOD1, VPS37D, SHISA4,
IPO9, NPAP1, TBXAS1, CHIT1, PIK3C2B, CD34, LATS2, LRRN2, NAV1, MIR29C, MIR29B2, CHPF2, LOC642131, MIR671, SMARCD3, MDM4, LOC284648, CYFIP1, AGO3, ETNK2, KISS1, REN, GOLT1A, OPTC, PRELP,
ELN, LINC00628, HHAT, FMOD, STK40, RGS16, ZNF862, GJA3, ACTR3B, RNASEL, CACNA1E, G0S2, PLXNA4, ATP6V0E2, PWRN1, ATP6V0E2-AS1, PIN1P1, LRRC7, MAGEL2, RGSL1, PDE4B, DYNC2I1, TUBGCP5, NIPA1, LOC148696,
PPP1R15B, LINC00272, GLUL, ELF3, TEDDM1, SLC22A15, DPP6, LOC100506302, RNPEP, LIMK1, UBE3C, MIER1, ZNF648, PARP12, SGIP1, DRC8, MIR5191, CCL24, SLC45A3, TIMM17A, DEPDC1, LOC100132240, GOLGA6L2, PPFIA4, MYOG,
C1orf198, LAMB3, CHI3L1, ADORA1, MYBPH, KLRG2, VANGL1, LINC01005, NDN, LINC00689, LOC641746, MIR4260, ZNF727, NLRP3, LOC285889, MIR3117, SNX8, KDM5B, INAVA, DNAI4, LOC100506458, CASQ2, NUDT1, CLEC2L, RNF32-DT,
SOX13, ATF3, CNPY1, TMEM183A, MRM2, FOXK1, GJB2, CYB5R1, LOC100509303, GNG5, RPF1, PWRN2, SLC41A1, LOC284581, PM20D1, C1orf74, IRF6, TRAF3IP3, GSTK1, TMEM139, CASP2, FLJ40288, RAB29, HERC2P2, TMEM9,
MIR760, PROX1, MUC3A, NKAIN1, LINC00538, PROX1-AS1, GJB6, DYNLT5, MUC3B, H2BP1, FCGR1BP, MUC12, ADIPOR1, PAXIP1, PAXIP1-DT, GOLGA8IP, ZNF107, ELK4, NUCKS1, HNRNPU, CAMK1G, GARIN4, MUC17, KIF21B, NPL,
PIP, TAS2R39, GOLGA8S, HERC2P7, GOLGA6L22, GOLGA8EP, HSD11B1, NUB1, KIF26B, ATP6V1F, FLNC, DENND2A, LOC283683, LOC729900, WHAMMP3, RHEB, MIR3124, CACNA1S, PCAT6, MGAT4EP, LOC148709, COX20, ZNF735, ZNF672, ZNF692,
SH3BP5L, ZNF679, HIPK2, INTS7, ACTR3C, CCDC136, NGF, LINC00244, CCL26, PAXIP1-AS2, ZYX, SYT14, DNTTIP2, HTR5A-AS1, HTR5A, OR2B11, ZNF767P, IGFN1, DNASE2B, ZNF680, DISC2, EIF3B, RUMY2, MIR205HG, MIR205,
CLCN1, RD3, CAPN9, AGK, CENPF, LOC100507507, ABHD17AP3, DISC1, ZNF467, GALNT11, INSL5, TSNAX-DISC1, ZNF746, DHX9, NENF, LOC100130705, ZNF775, CIMAP3, OR2W5, ESYT2, DENND11, IL10, VIPR2, LPGAT1, IL19,
KRABD3, ATP5MF, FAM131B, MKRN3, MIR4508, CPSF4, ATP5MF-PTCD1, SHCBP1L, CREB3L2, RARRES2, LRRC61, ZBED10P, TLR5, C1orf116, ZNF777, LINC00260, RPL21P28, KLHL12, RABIF, AKT3, SNORA77, BATF3, RALGPS2, ADCK2, SAMD13,
REPIN1, SSPOP, SIPA1L2, NDUFB2-AS1, UOX, PGBD5, EPHA1, PRKACB, ZC3H11A, GNPAT, LAX1, ANGPTL1, ZBED6, RNY1, CHI3L2, NDUFB2, ATP2B4, MIR320B1, LOC728743, IGSF3, ZNF282, YWHAEP1, RNY3, ZC3HAV1, IER5,
H3-3A, NEK2, KIAA0040, LEFTY2, PYCR2, PDIA4, MTARC2, TTLL7, URB2, TAF5L, CD58, MIR548AC, PARP1, ZNF736, MAP10, MR1, PACC1, UBAP1, CHCHD3, DGKI, AOC1, TNN, LINC00303, DTL, XRCC2,
SYT2, KDM7A, EZH2, NCAPG2, PPP1R35, NYAP1, SPACDR, TSC22D4, MEPCE, MIR3687-1, MIR3648-1, TEKT4P2, GCLM, EXOC8, SPRTN, MIR93, MIR106B, MCM7, MIR25, CNPY4, TAF6, AP4M1, MBLAC1, CUL1, COPS6,
PPP1R12B, C1orf115, DENND2D, IFT56, TAS2R40, LEMD1, LEMD1-AS1, ZCWPW1, SNRPE, YOD1, GCSAML-AS1, LRIF1, PPP2R5A, HMCN1, LOC100129148, GALNTL5, SPATA1, MIR1182, FAM89A, WEE2, WEE2-AS1, NHLH2, TTC13, TMEM63A, OR2C3,
LOC100130880, LAMTOR4, MIR3654, TRMT13, SSX2IP, TAS2R4, TAS2R5, TAS2R3, SSBP1, LOC100506937, KCNH1, CTBS, SASS6, SDE2, CNTNAP2, TPK1, AGT, TRPV5, OR2L5, KEL, MIR3122, SOFU1, LGR6, ABCF2, OR2L1P,
INSIG1, EXOC4, OR2L13, PMS2P1, PILRA, PILRB, TRPV6, LUC7L2, ARV1, SLC71A1, SDCCAG8, SLC35A3, AP5Z1, NMNAT2, LEFTY1, FMC1, UBE2T, MRPS33, FSAF1, TUBA3C, CHIA, SUSD4, MYL10, PGBD2, STX6,
ZNF425, ZNF786, TRIM67, NUP133, CEPT1, DRAM2, ZNF212, LINC00582, PSEN2, CHIAP2, ZNF398, COQ8A, XPR1, ABCB10, CCSAP, ZNF3, ABCD3, RNU6-52P, PRSS37, ZNF783, OPN1SW, CD46, CAPN2, SNX7, GHRHR,
TMEM178B, GPC2, GAL3ST4, EPHB6, TRAPPC14, MIR4658, MTARC1, MIR129-1, OR2AK2, KDM7A-DT, LINC00996, BRAF, SPDYE3, OR9A2, OR2L3, OR2L2, KMT2C, PTPN7, GPR37L1, MNX1-AS1, NTPCR, GIMAP8, RNY4, MNX1, STAG3,
MKRN1, KIAA1549, OR6V1, OR6W1P, MIR4656, ARHGAP29, CD53, SLC60A1, ZNF670-ZNF695, LAMC2, MINDY4, ARL8A, NR5A2, VASH2, LINC01699, ACTA1, LINC01007, AGBL4, PTPRVP, CLEC20A, LHX4, EGLN1, ZSCAN21, ZKSCAN1, COP1,
EN2, TEX35, COG2, ZNF789, ZKSCAN5, DPYD, CCDC18, SNORA16B, ZNF394, CNIH4, SLC37A3, PTCD1, BUD31, INMT-MINDY4, LINC01555, MIR3121, MARK1, LOC100506354, OR9A4, NOM1, SPHAR, LOC155060, CASTOR3P, PVRIG, AZGP1P1,
AZGP1, RCOR3, C1orf220, TRIM4, CLEC5A, TAS2R38, MTF2, MRPS14, GJC3, LOC100131564, ACBD6, KCP, DR1, ZC3HAV1L, RPS6KC1, ANGEL2, RAB4A, ARPC5, TMED5, RADIL, SLC30A1, TRIM24, LYST, UBN2, MIR593,
AURKAP1, TRAF5, CALU, LHX4-AS1, RNF32, ZNF496, LOC149373, CAPN8, APOBEC4, PRSS38, SVOPL, MIR135B, LINC00467, TSNAX, FNBP1L, MIR137, MIR2682, SNRPD2P2, PFKFB2, RAB3GAP2, FRRS1, OR14I1, SMG7-AS1, OR2T1, ESRRG,
ZBED8L, STUM, GBP1P1, GBP6, NID1, PLD5, MIR1537, VPS18, LOC100506860, LOC728728, INSM1, MGAM, MIR4677, CACYBP, LYPD8, ITPKB-IT1, LOC100505940, MIR5008, ZNF655, OR2M1P, WNT9A, DESI2, LAMC1, TAS2R60, TAS2R41,
EPHA1-AS1, OR2T6, CCDC185, PRSS58, MOXD2P, RAB19, LOC730081, SND1, MIR4742, WDR26, MIR3658, LOC100289561, SPDYE6, LOC100630923, LOC402269, ORAI2, GARIN1B, PRMT6, LOC284578, PRKRIP1, RCSD1, MIR548O, MTR, GIMAP2, PALMD,
LRGUK, OR2L8, ERV3-1, KIAA1614, ACBD3, PCNX2, SND1-IT1, TIPRL, TCAF1, HLX, ITPKB, GIMAP5, LRRC4, CNIH3, LOC441239, NVL, LMBR1, ANKRD20A9P, ZNF273, RNF148, RNF133, ZNF695, GIMAP1, GIMAP1-GIMAP5, PDAP1,
C1orf21, RNU6-76P, MIR137HG, LEP, LINC00408, RNU6-55P, OR2G6, OR2T5, SMKR1, CATSPERE, FABP5P3, SNAP47, OR2AE1, FAM20B, JMJD4, LOC100130093, LINC01349, VCAM1, GBP7, GBP4, MAGI2, TP53BP2, UCK2, OR2T8, GBP5,
LGALS8, RGL1, SMG7, ATP6V0A4, NCF2, MIR4428, DENND2C, BCAS2, LOC100294033, MIR664A, SNORA36B, LINC01003, IVNS1ABP, MMD2, CR1L, AQP1, NSL1, ZMYM2, LRWD1, TMEM176A, LOC100506929, ALKBH4, OR2M5, TMEM176B, LIN9,
ATP1A2, MIR5090, LOC729987, CCT6A3P, TMEM213, EPHX1, IGSF8, KCNJ9, SCARNA3, HEATR1, KCNJ10, GBP2, LOC100506447, LOC100287834, METTL13, MIR320B2, GIMAP6, AGL, MGC27345, GPR161, PODXL, MIR4467, MIR4283-2, SFT2D2, AHCTF1,
GPATCH2, LOC100130169, C7orf33, MIR29A, MIR29B1, HOXA6, ZSCAN25, ZNF117, OR2T34, KCTD7, ASL, CHRM3-AS2, TOR3A, HOXA7, HOXA-AS3, DDX59, HOXA5, TMEM225B, AHCYL2, RBM28, IARS2, CR1, ARHGEF34P, OR2A1, OR2A9P,
IRF5, STRIP2, TSPAN33, CRHR2, OR2A7, SMO, DPYD-AS1, ARHGEF5, GCK, LOC407835, MIR921, LOC154761, CTAGE6, WDR64, LOC100508781, CTAGE15, TCAF2, ARPC1B, TPST1, LOC493754, CRCP, CDC42BPA, PAPOLB, MIR1255B2, PRSS3P2,
TGFB2-AS1, MIR215, MIR194-1, NUP205, BPNT1, MIXL1, HHIPL2, TGFB2, AEBP1, MIR4649, CNOT4, NRAS, AMPD1, GS1-279B7.1, SEC16B, NOBOX, POLD2, ZNF670, GPA33, APBA2, LOC644794, TMEM248, DCAF6, CPA1, HOXA4,
RABGEF1, GTF2IRD1P1, POLM, PGAM2, TNFSF4, LOC100128751, ZNF281, LINC00862, OR2T2, C4BPB, OR2T3, KCTD3, DBNL, PRRT4, ATXN7L1, MPZL1, GIMAP4, APTR, RNF216P1, LOC100128542, MPC2, STYXL2, EDEM3, MYL7, CEP41,
INMT, TPI1P2, CPA5, USH2A, HOXA9, CYP3A4, HOXA10-HOXA9, CPA4, MIR335, MEST, MESTIT1, COPG2, PRSS2, LGALS8-AS1, RNF2, PBX1, EMBP1, ADCY10, KIF14, SEPHS1P1, TNPO3, ZNF847P, ZNF138, GLI3, LINC02817,
OR2F2, RGS7, ADSS2, FAM78B, OR2T4, RASAL2-AS1, B3GALNT2, ZNF733P, LOC100287704, LRRC52, RC3H1, NRF1, IRF2BP2, HOXA11, HOXA10, HOXA11-AS, MIR196B, HOXA10-AS, LOC100289098, TRMT1L, LINC00174, TSGA13, LINC00626, HOXA13, HOTTIP,
HILPDA, LINC01354, LOC730102, IMMP2L, GARS1, ABL2, PAX4, IMPDH1, STMP1, NBPF6, CR2, LOC400794, ANKRD36BP1, SWT1, ARF5, BROX, KLF14, FSCN3, EPRS1, AIDA, COLGALT2, MTRNR2L6, SSMEM1, LINC01139, TMEM209,
SPATA17, KCNK2, ETV3L, OR2T11, ZNF669, LINC02897, DOCK4, CYCSP52, MIA3, MTPN, LUZP6, ETV3, GARIN1A, GNG4, LINC01341, GCC1, C4BPA, ZNF678, CYP3A43, CYP3A5, SBDS, OR2M2, MROH9, GSAP, TDRD5,
OR2T29, TRIM58, HOXA-AS2, TNFSF18, BRI3, NBPF4, LOC400768, MAEL, OR2F1, TECPR1, RNA5SP244, RRP15, NTNG1, RYR2, DEGS1, TSEN15, PTN, CPA2, CSDE1, OR2A14, DPT, HOXA3, SLC35F3, MAP3K21, OR2A2,
OR2A12, ILDR2, PRSS1, DNAH14, SLC35B4, CD247, SERPINC1, LMTK2, PRRX1, LOC441124, CYP3A7-CYP3A51P, CYP3A7, SOAT1, TRIM33, LOC100127910, MGST3, ARPC1A, SIKE1, BHLHA15, MYH16, PRDX6, BAIAP2L1, CADPS2, SCCPDH, OR2T27,
AKR1B1, OR14C36, MTURN, LOC100505918, CYREN, ARHGEF35, GBP1, LINC00184, OR6F1, FAM177B, CD55, SLC13A4, UFC1, USP21, PPOX, FAM180A, MIR4468, TBCE, TMEM140, CTAGE4, DUSP23, MIR548F4, FCRL6, MAP1LC3C, AKR1D1,
GGPS1, CDK18, CNST, CHML, RBM34, OPN3, OR2W3, UBE2H, NIBAN1, NGFR, WDR91, OR14A16, PIGM, TYW1, RGS2, SNORD47, SNORD81, SNORD80, ZBTB37, SNORD79, GAS5-AS1, YKT6, SYPL1, OR1C1, OR2A5,
RABGAP1L, SNORD44, GAS5, SNORD77, SNORD74, SNORD75, SNORD78, SNORD76, MIR4424, OR2T35, AXDND1, OR2T10, LAMB1, CARD11, KMO, LINC01000, MIR557, KCNK1, PHTF2, LINC01132, HSD17B7, LOC401320, XCL1, XCL2, LRRN3,
OR6B1, CCDC146, SLC25A24, RSBN1L, OR2A25, LMX1A, DARS2, GCSAML, RXRG, SLAMF8, URGCP-MRPS24, POLR2J, TBX19, OR2M3, METTL2B, URGCP, VAV3-AS1, LOC349160, LOC100505795, RASAL2, DNAJC2, FPGT-TNNI3K, FASLG, CHST12, TOMM20,
EVX1, NIT1, DEDD, ARHGEF17, LOC100506023, SUCO, LINC00210, NPTX2, LOC100287497, PRG4, GUSB, MIR550A1, ZNRF2, MIR550B1, TAGLN2, IGSF9, KIF28P, DKFZP586I1420, TATDN3, PMS2P4, CFAP45, TAF1A, NPHS2, FLG, ATP6V1G3,
LOC100506664, LINC01133, PMPCB, GPR52, SLAMF9, DENND1B, DUSP10, P2RY6, P2RY2, OR2A42, TAF1A-AS1, STAG3L4, MIR4753, SNHG28, MIR4427, CREG1, VSIG8, SCRN1, MKLN1, ZNF800, SNORA14B, SPATA45, FLVCR1-DT, ARID4B, PTPN12,
DOCK4-AS1, PSMA2, C7orf25, MRPL32, ITPRID1, FLVCR1, SLC30A10, SLC13A1, DDR2, TMEM60, OR2A20P, PTPRC, EXO1, AKR1B10, INTS4P1, LYPLAL1, AKR1B15, MIR3609, DNM3, KCNT2, ADCYAP1R1, LYPLAL1-AS1, NAPEPLD, TRRAP, NPC1L1,
CRB1, DAGLB, OR11L1, VAV3, CHRM2, POLR2J2, NUDCD3, SPDYE2B, BPGM, FBXO28, MIR4650-1, TMEM130, MIR3147, INHBA, RGS1, LINC02961, SLAMF7, LOC653739, LHX9, LOC100506682, ELMO1, UBE2D4, OR13G1, LINC01176, EFCAB10,
RASA4CP, SPDYE1, LINC00957, POLR2J4, MIR199A2, FGL2, ZNF124, OR2M7, RPL19P12, MIR490, NFE2L3, PSMC2, ZC3HC1, MIR214, DNM3OS, MIR3120, CBX3, HNRNPA2B1, TMCO1, LOC100147773, FH, DPY19L2P2, RAC1, FEZF1-AS1, USP42,
PFDN2, INHBA-AS1, MRPS24, VKORC1L1, RELT, FEZF1, IFRD1, LOC100287837, LOC93432, RASA4, UPK3BL1, RASA4B, SPDYE2, POLR2J3, RINT1, CDHR3, CALD1, NTMT2, MIR3119-1, MIR3119-2, TADA1, KLHDC10, RGS13, TPR, NDUFA5,
PTGS2, RPL13AP17, NOD1, GGCT, LINC-PINT, AGBL3, IQUB, OCM2, GLRX2, RO60, UCHL5, KLHDC9, UBE2Q1, FMO9P, NECTIN4, OGDH, KPNA7, GIMAP7, SEPTIN7P2, MAGI2-AS2, TMED4, LHFPL3, MIR4426, PRRC2C, DLD,
ADCY1, ACKR1, GRB10, PLEKHA8, SLC26A5, TAS2R16, LY9, PDE1C, NEUROD6, LOC440700, MIR183, MIR182, MIR96, PUS7, CAMK2B, OR2M4, VAMP4, HOXA2, MIR1278, DLX5, LAMB4, CDC73, STRA8, DLX6, LOC154872,
DDX56, POU2F1, POGK, CHRNB2, MAGI2-AS3, CADM3-AS1, MGC72080, MIR4735, C1orf105, MKLN1-AS, LOC100506236, C1orf53, KIRREL1, FKBP14, ZBTB41, DISP1, MYOC, LINC01142, MIR3123, SMURF1, MIR3916, CD244, OR2G3, OR2G2, ARHGAP30,
LOC100505991, NAMPT, DKFZP434F142, WIPF3, CFH, CACNA2D1, FBXL13, NFE4, LRRC17, CYTH3, PIGC, PDC, CADM3, ARMC10, WASL
